Organism: Xenopus tropicalis
Source: Gene Ontology annotations
Aspect: cellular component
Evidence codes: IBA biological aspect of ancestor

Genes annotated directly (2):
- LOC100493599 (spermatogenesis-associated protein 7 homolog): is active in, IBA
- spata7 (spermatogenesis associated 7): is active in, IBA

GO term: photoreceptor distal connecting cilium
The distal region of the photoreceptor connecting cilium is structurally unique to the photoreceptor and is maintained by retina-specific protein, SPATA7, and its interacting partners RPGR and RPGRIP1. It is essential for photoreceptor sensory cilium stability.
Identifier: GO:0120206
Parent terms: is a cellular anatomical structure; part of photoreceptor connecting cilium
